Organism: Homo sapiens
Source: DisGeNET, all sources
Class: Disease or Syndrome

Score 0.1 to 0.3 (4):
- ACKR1 (atypical chemokine receptor 1 (Duffy blood group))
- LTBR (lymphotoxin beta receptor)
- TNF (tumor necrosis factor)
- TNFSF14 (TNF superfamily member 14)

Score below 0.1, mostly text-mined (110):
- TNFRSF14 (TNF receptor superfamily member 14)
- NECTIN1 (nectin cell adhesion molecule 1)
- ADRA1A (adrenoceptor alpha 1A)
- ADRA2B (adrenoceptor alpha 2B)
- BRS3 (bombesin receptor subtype 3)
- EDNRA (endothelin receptor type A)
- GPR42 (G protein-coupled receptor 42)
- SSTR4 (somatostatin receptor 4)
- LPAR2 (lysophosphatidic acid receptor 2)
- CXCR6 (C-X-C motif chemokine receptor 6)
- CD160 (CD160 molecule)
- ACKR3 (atypical chemokine receptor 3)
- HLA-C (major histocompatibility complex, class I, C)
- PENK (proenkephalin)
- TP53 (tumor protein p53)
- USP7 (ubiquitin specific peptidase 7)
- BTLA (B and T lymphocyte associated)
- BCL2 (BCL2 apoptosis regulator)
- CASP8 (caspase 8)
- CSF2 (colony stimulating factor 2)
- HBB (hemoglobin subunit beta)
- HLA-A (major histocompatibility complex, class I, A)
- LAMC2 (laminin subunit gamma 2)
- LTA (lymphotoxin alpha)
- VEGFA (vascular endothelial growth factor A)
- TNFRSF6B (TNF receptor superfamily member 6b)
- TNFSF15 (TNF superfamily member 15)
- ABCA4 (ATP binding cassette subfamily A member 4)
- AFP (alpha fetoprotein)
- ANGPT2 (angiopoietin 2)
- APC (APC regulator of Wnt signaling pathway)
- APOE (apolipoprotein E)
- APP (amyloid beta precursor protein)
- CASP1 (caspase 1)
- CD28 (CD28 molecule)
- CD34 (CD34 molecule)
- CEACAM5 (CEA cell adhesion molecule 5)
- CCR8 (C-C motif chemokine receptor 8)
- CNP (2',3'-cyclic nucleotide 3' phosphodiesterase)
- COL17A1 (collagen type XVII alpha 1 chain)
- CTNNB1 (catenin beta 1)
- CYP2B6 (cytochrome P450 family 2 subfamily B member 6)
- DEFB1 (defensin beta 1)
- ERBB2 (erb-b2 receptor tyrosine kinase 2)
- EREG (epiregulin)
- ESR1 (estrogen receptor 1)
- FKBP4 (FKBP prolyl isomerase 4)
- FLI1 (Fli-1 proto-oncogene, ETS transcription factor)
- FOLH1 (folate hydrolase 1)
- GAD2 (glutamate decarboxylase 2)
- GNA12 (G protein subunit alpha 12)
- XCR1 (X-C motif chemokine receptor 1)
- HBE1 (hemoglobin subunit epsilon 1)
- HLA-B (major histocompatibility complex, class I, B)
- HLA-DRB1 (major histocompatibility complex, class II, DR beta 1)
- HMOX1 (heme oxygenase 1)
- ICAM1 (intercellular adhesion molecule 1)
- IFNB1 (interferon beta 1)
- IFNG (interferon gamma)
- IL2 (interleukin 2)
- IL2RA (interleukin 2 receptor subunit alpha)
- IL6 (interleukin 6)
- IL7R (interleukin 7 receptor)
- IL10 (interleukin 10)
- CXCL10 (C-X-C motif chemokine ligand 10)
- KRAS (KRas proto-oncogene, GTPase)
- LGALS9 (galectin 9)
- LTB (lymphotoxin beta)
- MBL2 (mannose binding lectin 2)
- MIP (major intrinsic protein of lens fiber)
- MYH9 (myosin heavy chain 9)
- MYLK (myosin light chain kinase)
- NF2 (NF2, moesin-ezrin-radixin like (MERLIN) tumor suppressor)
- NINJ2 (ninjurin 2)
- NTSR1 (neurotensin receptor 1)
- PAX5 (paired box 5)
- PTEN (phosphatase and tensin homolog)
- PTGS2 (prostaglandin-endoperoxide synthase 2)
- SLC11A1 (solute carrier family 11 member 1)
- SUMO2 (small ubiquitin like modifier 2)
- SOAT1 (sterol O-acyltransferase 1)
- STAT1 (signal transducer and activator of transcription 1)
- TERT (telomerase reverse transcriptase)
- TNFSF11 (TNF superfamily member 11)
- URI1 (URI1 prefoldin like chaperone)
- MBD2 (methyl-CpG binding domain protein 2)
- IL32 (interleukin 32)
- ALYREF (Aly/REF export factor)
- KLRG1 (killer cell lectin like receptor G1)
- MALT1 (MALT1 paracaspase)
- RNPS1 (RNA binding protein with serine rich domain 1)
- KDM1A (lysine demethylase 1A)
- RBFOX2 (RNA binding fox-1 homolog 2)
- PPP1R15A (protein phosphatase 1 regulatory subunit 15A)
- SAMHD1 (SAM and HD domain containing deoxynucleoside triphosphate triphosphohydrolase 1)
- PHGDH (phosphoglycerate dehydrogenase)
- LAT (linker for activation of T cells)
- TRBV14 (T cell receptor beta variable 14)
- EGFL7 (EGF like domain multiple 7)
- RTEL1 (regulator of telomere elongation helicase 1)
- NOD2 (nucleotide binding oligomerization domain containing 2)
- AGBL2 (AGBL carboxypeptidase 2)
- COL18A1 (collagen type XVIII alpha 1 chain)
- HM13 (histocompatibility minor 13)
- FYTTD1 (forty-two-three domain containing 1)
- FAAP24 (FA core complex associated protein 24)
- MRGPRF (MAS related GPR family member F)
- MIR155 (microRNA 155)
- C20orf181 (chromosome 20 putative open reading frame 181)
- RN7SL263P (RNA, 7SL, cytoplasmic 263, pseudogene)

Disease: Herpes NOS
UMLS: C0019340
